# lipomatosis

Organism: Homo sapiens
Source: Alliance of Genome Resources disease annotations
Evidence codes: IAGP association of genotype and phenotype

A disorder characterized by the accumulation of encapsulated or unencapsulated tumor-like fatty tissue resembling LIPOMA.

Associated genes (1):
- CEL (carboxyl ester lipase): implicated, IAGP PMID:17259390

Further genes annotated to more specific terms (9):
- RPL3 (ribosomal protein L3)
- EIF6 (eukaryotic translation initiation factor 6)
- SBDS (SBDS ribosome maturation factor)
- MFN2 (mitofusin 2)
- PES1 (pescadillo ribosomal biogenesis factor 1)
- EFL1 (elongation factor like GTPase 1)
- SERPINI2 (serpin family I member 2)
- TBL1XR1 (TBL1X/Y related 1)
- SRP54 (signal recognition particle 54)

Identifier: DOID:3153
Synonyms: lipomatoses
Parent terms: is a lipid metabolism disorder; is a skin disease
Child terms with annotated genes: Shwachman-Diamond syndrome (7); Pierpont syndrome (1); multiple symmetric lipomatosis (1)
